ATP6V1E1
Homo sapiens, miEAA, NPInter precursor

microRNAs (2):
- hsa-mir-6807
- hsa-mir-194-2
